Organism: Homo sapiens
Source: ChEA3 tissue library, innate immunity
Content: genes co-expressed with the factor in samples of this tissue

Co-expressed genes (300):
RP6-22P16.1, RP11-1079K10.1, MTCO1P17, ELOBP4, MAS1LP1, KRTAP9-1, RBMY2CP, RBMY2DP, RBMY2AP, AC006366.3, AC016561.1, GRXCR1, RP11-536C10.20, OR2K2, SAR1AP3, AC105342.1, RP11-440D17.6, CTB-25J19.1, RP11-54I5.1, RSL24D1P11, LDHAL6EP, RPL7P56, RP11-216M21.4, DPRX, RBMY2BP,
SPATA31D1, CH507-210P18.3, RP1-151B14.9, SPATA31D4, ISCA1P2, CTD-2026G22.1, DEFB122, MTATP6P27, TMPRSS11GP, SLC9B1P4, COPS5P1, OR7E111P, GRAMD4P7, CH17-13I23.1, RPL12P42, KRT35, AP004289.1, CFL1P6, FRG2KP, RTP1, SIGLECL1, SRP72P2, TCP11, CTC-448F2.6, FREM3,
ANKRD18CP, GOLGA8VP, PGAM1P7, RP11-390P2.2, RP11-404K5.2, DSG4, CILP, RPS3AP34, CHCHD2P9, RP11-266L9.6, NHP2P1, SCML2P2, CNTNAP3P5, RPSAP14, SMCO1, NBPF7P, ALG1L6P, PGAM2, RP11-294C11.2, ATP12A, TPTE, LETM1P2, RP11-403I13.4, RP11-350E12.5, DCDC2B,
R3HDML, RP11-23J9.6, DNAJA1P5, TCF3P1, SLC5A11, ANGPTL3, RP11-766F14.2, ZNF214, RP11-697E2.7, RNF17, HSPB9, KRTAP5-11, SDCBPP1, TLK2P1, SHBG, NOC2LP2, DNAJC19P5, ZNF572, BFSP2, PPP1R26P1, LRRC71, TLL1, TMPRSS15, RP11-1109M24.13, HIGD1B,
NOC2LP1, AMY2A, HNRNPA3P11, CALCB, RP1-261D10.1, RBMY2FP, FAM110C, WASHC2FP, RP11-532L16.1, GTPBP3, HCG9P5, IL9RP3, NEMP2, RP11-526D8.7, SEPTIN7P1, FAM30B, RP11-467J12.2, RPS26P28, CDC7, PAX6, GOLGA6L7, NT5M, SETP11, SOWAHA, NDUFB5P1,
AGAP4, XXCOS-LUCA11.5, CATSPERT, TMEM179, L3MBTL2, RPL7P15, AC079807.3, TYR, PTPRQ, SPATA31D3, PABPC4L, PPIL2, LY6G6E, QRSL1, CFAP47, RP4-800G7.2, TAS2R30, OTOGL, RP11-694I15.7, RP11-12J10.3, BEND4, RP11-212D19.4, DOK7, RP3-454G6.2, GRK7,
MCHR2, ZNF500, MSTO2P, ARGFXP1, INTS7, ARHGEF35, DDHD1, ANKRD18B, PABIR1, RP11-462D18.2, UPP2, PA2G4P4, TRAF5, PDE6C, FRG2C, RPUSD2, RP11-163E9.2, SSX3, BRAP, RP11-318C24.1, AC093162.5, GLIPR1L1, RBAK, EHD3, RP11-401E5.2,
RPL21P134, DEDD, SLC26A7, TCP11L2, RP11-89K11.1, CLP1, ZPR1P1, RPL13AP6, KLKB1, IMMP2L, WBP2NL, KRT19P2, ZNF345, STN1, DNM1P46, CYLC2, PLA2G10, RP11-242D8.2, INSL4, FRG1EP, FUNDC2P4, CWF19L2, GRAP, STAP1, RP11-495P10.10,
RPS4XP5, DGCR5, PPOX, MKRN9P, RP11-64C12.3, HDHD3, TMPRSS2, INPP5E, RP11-383G10.3, SLC39A5, PIK3IP1, RP11-78H18.2, HEPHL1, ANKRD34C, DNAH6, RP11-266I3.1, NANOGP1, C20orf96, TRDN, UBTFL8, VPS36, SCN5A, RP11-362F19.2, RP11-142C4.5, RP11-430L17.1,
GRAMD1C, ZBTB20, C1orf141, VILL, AP000281.1, AP000687.1, SAPCD1, CTD-2501B8.1, FAHD2CP, PCDHB13, PYROXD1, ASB11, LRRD1, KAT14, TNFSF11, HTR1D, PHOSPHO2, OMA1, GPAA1P2, LAMB4, HCG27, MAGIX, PIH1D2, WWC3, PCK1,
GNGT1, CEP44, BTN3A1, GLYATL1P1, RP11-231P20.6, CDHR2, TMX2, FLRT1, AL596220.1, NBEAP1, TADA1, SNED1, RSPO3, PARP15, NCKIPSD, MTRNR2L2, CALML4, CCDC154, RUNDC1, AL022397.1, XX-CR54.1, MAEL, OR13I1P, PVRIG, AGA,
PMM1, PAX1, RBM14, UNC45A, AOC4P, TCERG1L, FAM86C2P, IGHVII-44-3, OXGR1, WDR45, DORIP1, NFRKB, CCDC158, RPSAP12, TPM4P1, FBN3, TTC9B, PSMD10P2, RP4-814D15.2, RECQL5, MARCHF3, IGHD, SYCP3, RANBP17, PIM2

Transcription factor: FOXD4L4 (forkhead box D4 like 4)
